BMS-214662
Homo sapiens, Probes & Drugs

Targets (5):
- FNTB (farnesyltransferase, CAAX box, subunit beta): biochemical pActivity 8.87
- FNTA (farnesyltransferase, CAAX box, subunit alpha): biochemical pActivity 8.87
- PGGT1B (protein geranylgeranyltransferase type I subunit beta): biochemical pActivity 5.76
- HRAS (HRas proto-oncogene, GTPase): biochemical pActivity 8.89
- KRAS (KRas proto-oncogene, GTPase): biochemical pActivity 8.08
